# NEVUS, EPIDERMAL (disorder)

Organism: Homo sapiens
Source: DisGeNET, all sources
Class: Disease or Syndrome

Score 0.3 or more (5):
FGFR3 NRAS PIK3CA HRAS KRAS

Score 0.1 to 0.3 (3):
PTEN, AKT1, COL7A1

Score below 0.1, mostly text-mined (6):
- KRT10 (keratin 10)
- EGFR (epidermal growth factor receptor)
- KRT1 (keratin 1)
- RMRP (RNA component of mitochondrial RNA processing endoribonuclease)
- FGF23 (fibroblast growth factor 23)
- NSDHL (NAD(P) dependent 3-beta-hydroxysteroid dehydrogenase NSDHL)

UMLS: C0334082
